Set: Mitochondrial crista
Species: Homo sapiens
Database: Enrichr library Jensen COMPARTMENTS
Set type: proteins located in a subcellular compartment
Resource: http://compartments.jensenlab.org/

Genes (105):
- 18S
- AIRE (autoimmune regulator)
- AMY2A (amylase alpha 2A)
- ANKRD1 (ankyrin repeat domain 1)
- AOC2 (amine oxidase copper containing 2)
- AOC3 (amine oxidase copper containing 3)
- APOO (apolipoprotein O)
- APOOL (apolipoprotein O like)
- ATG4C (autophagy related 4C cysteine peptidase)
- ATG4D (autophagy related 4D cysteine peptidase)
- ATPAF1 (ATP synthase mitochondrial F1 complex assembly factor 1)
- ATPAF2 (ATP synthase mitochondrial F1 complex assembly factor 2)
- BCL2L1 (BCL2 like 1)
- BCL2L11 (BCL2 like 11)
- BIK (BCL2 interacting killer)
- C1QTNF3 (C1q and TNF related 3)
- C9orf72 (C9orf72-SMCR8 complex subunit)
- CARS2 (cysteinyl-tRNA synthetase 2, mitochondrial)
- CASP3 (caspase 3)
- CASP8 (caspase 8)
- CDS1 (CDP-diacylglycerol synthase 1)
- CHCHD10 (coiled-coil-helix-coiled-coil-helix domain containing 10)
- CHCHD2 (coiled-coil-helix-coiled-coil-helix domain containing 2)
- CHCHD3 (coiled-coil-helix-coiled-coil-helix domain containing 3)
- CHCHD4 (coiled-coil-helix-coiled-coil-helix domain containing 4)
- CHCHD6 (coiled-coil-helix-coiled-coil-helix domain containing 6)
- CMAS (cytidine monophosphate N-acetylneuraminic acid synthetase)
- CNKSR1 (connector enhancer of kinase suppressor of Ras 1)
- CNKSR2 (connector enhancer of kinase suppressor of Ras 2)
- COQ3 (coenzyme Q3, methyltransferase)
- COQ5 (coenzyme Q5, methyltransferase)
- COQ7 (coenzyme Q7, hydroxylase)
- COQ8A (coenzyme Q8A)
- COQ9 (coenzyme Q9)
- COX17 (cytochrome c oxidase copper chaperone COX17)
- COX4I1 (cytochrome c oxidase subunit 4I1)
- CRY1 (cryptochrome circadian regulator 1)
- CYCS (cytochrome c, somatic)
- CYP11A1 (cytochrome P450 family 11 subfamily A member 1)
- DNAI1 (dynein axonemal intermediate chain 1)
- DNAJC11 (DnaJ heat shock protein family (Hsp40) member C11)
- DNM1L (dynamin 1L)
- ECHDC1 (ethylmalonyl-CoA decarboxylase 1)
- FIS1 (fission, mitochondrial 1)
- GNRH1 (gonadotropin releasing hormone 1)
- HM13 (histocompatibility minor 13)
- HRH2 (histamine receptor H2)
- IMMT (inner membrane mitochondrial protein)
- INTS6 (integrator complex subunit 6)
- KSR1 (kinase suppressor of ras 1)
- LCMT2 (leucine carboxyl methyltransferase 2)
- LETM1 (leucine zipper and EF-hand containing transmembrane protein 1)
- LHCGR (luteinizing hormone/choriogonadotropin receptor)
- MASP1 (MBL associated serine protease 1)
- MCCC1 (methylcrotonyl-CoA carboxylase subunit 1)
- MFN1 (mitofusin 1)
- MFN2 (mitofusin 2)
- MICOS10 (mitochondrial contact site and cristae organizing system subunit 10)
- MICOS13 (mitochondrial contact site and cristae organizing system subunit 13)
- MPV17 (mitochondrial inner membrane protein MPV17)
- MRPL47 (mitochondrial ribosomal protein L47)
- MT-ATP6 (mitochondrially encoded ATP synthase 6)
- MT-CO1 (mitochondrially encoded cytochrome c oxidase I)
- MT-CO3 (mitochondrially encoded cytochrome c oxidase III)
- MTCH2 (mitochondrial carrier 2)
- MTX1 (metaxin 1)
- MTX2 (metaxin 2)
- MTX3 (metaxin 3)
- NDUFS1 (NADH:ubiquinone oxidoreductase core subunit S1)
- NDUFS2 (NADH:ubiquinone oxidoreductase core subunit S2)
- NDUFV1 (NADH:ubiquinone oxidoreductase core subunit V1)
- NGB (neuroglobin)
- OMA1 (OMA1 zinc metallopeptidase)
- ONECUT3 (one cut homeobox 3)
- OPA1 (OPA1 mitochondrial dynamin like GTPase)
- PAK4 (p21 (RAC1) activated kinase 4)
- PALLD (palladin, cytoskeletal associated protein)
- PARL (presenilin associated rhomboid like)
- PCSK1 (proprotein convertase subtilisin/kexin type 1)
- PHB1 (prohibitin 1)
- PHB2 (prohibitin 2)
- PIWIL2 (piwi like RNA-mediated gene silencing 2)
- POMC (proopiomelanocortin)
- PPARGC1B (PPARG coactivator 1 beta)
- PRKN (parkin RBR E3 ubiquitin protein ligase)
- PSG3 (pregnancy specific beta-1-glycoprotein 3)
- PYM1 (PYM1 exon junction complex associated factor)
- REN (renin)
- RHBDL1 (rhomboid like 1)
- RNF112 (ring finger protein 112)
- SAMM50 (SAMM50 sorting and assembly machinery component)
- SCGB2A1 (secretoglobin family 2A member 1)
- SLC7A14 (solute carrier family 7 member 14)
- SMC5 (structural maintenance of chromosomes 5)
- SOD2 (superoxide dismutase 2)
- SP6 (Sp6 transcription factor)
- THEM4 (thioesterase superfamily member 4)
- TMEM11 (transmembrane protein 11)
- TMEM127 (transmembrane protein 127)
- TMEM70 (transmembrane protein 70)
- UCHL3 (ubiquitin C-terminal hydrolase L3)
- UCP1 (uncoupling protein 1)
- VGF (VGF nerve growth factor inducible)
- VPS13A (vacuolar protein sorting 13 homolog A)
- WDTC1 (WD and tetratricopeptide repeats 1)
